# PMC7817765 F1

Organism: Homo sapiens
Source: Enrichr library PFOCR Pathways 2023
Set type: genes read from a pathway figure of a published paper
Resource: https://pfocr.wikipathways.org/

Genes (22):
AKT3, AR, BIRC2, CD14, FOS, IKBKB, IRAK4, IRF5, JUN, KL, LTA, MAK, MAP2K1, MAPK14, NFKB1, RAC1, TAB2, TLR2, TLR3, TRA, TRAF2, TRAF6

Study: PMC7817765
